# cerebral creatine deficiency syndrome 1

Organism: Drosophila melanogaster
Source: Alliance of Genome Resources disease annotations
Evidence codes: IEA electronic annotation

A cerebral creatine deficiency syndrome that is characterized by mental retardation, severe speech delay, behavioral abnormalities and seizures, has material basis in mutation in the SLC6A8 gene on chromosome Xq28.

Associated genes (1):
- CG8850 (uncharacterized protein): implicated via orthology, IEA based on Slc6a8 (Mmu)

Identifier: DOID:0050800
Synonyms: CCDS1; creatine deficiency syndrome 1; creatine deficiency, X-linked; creatine transporter defect; creatine transporter deficiency; SLC6A8-related creatine transporter deficiency
Parent terms: is a cerebral creatine deficiency syndrome; is a Metabolic Brain Diseases, Inborn; is a X-Linked Intellectual Developmental Disorders
